efflux transmembrane transporter activity
Dictyostelium discoideum, Gene Ontology annotations

Enables the transfer of a specific substance or related group of substances from the inside of the cell to the outside of the cell across a membrane.

Identifier: GO:0015562
Synonyms: efflux permease activity; efflux transporter activity
Parent terms: is a transmembrane transporter activity
Child terms with annotated genes: monoatomic cation efflux transmembrane transporter activity (1)
Aspect: molecular function
Evidence codes: IBA biological aspect of ancestor

Genes annotated directly: enables, IBA (5):
DDB_G0268862, DDB_G0274481, DDB_G0289423, DDB_G0290647, xpr1

Further genes annotated to more specific terms (1):
- DDB_G0281643 (hypothetical protein)
